Organism: Saccharomyces cerevisiae
Source: YeastEnrichr library PPI Hubs BioGRID 2018
Set type: interaction partners of the named gene

Genes (65):
HTB2 PHO86 EMP24 RVS167 HHF1 USA1 PDR5 SAC6 SSS1 RPN1 YCR043C SSC1 BFR1 PMA1 RPN11 SEC63 YAR010C TDH2 PMT2 ISW1 CRN1 POR1 SSH1 OST1 STT3
HSP104 SEC66 SBH1 PDI1 ERP2 GPD1 OST6 SCS2 MEP2 SAC1 UBC RPN10 ERV25 PMT3 LSP1 SBP1 WBP1 YGR266W ERO1 NEW1 CDC48 DHH1 HXT5 SEC62 HTA2
UBR1 ADH3 GAP1 HMO1 OST3 STM1 SEC61 HRD1 GUS1 SSA3 PSG1 SEC72 ERP1 CMR2 MLF3

Gene list: PMT1
